GO term: anterior head development
Species: Xenopus laevis
Database: Gene Ontology annotations
Description: The process whose specific outcome is the progression of the anterior part of the head over time, from its formation to the mature structure.
Identifier: GO:0097065
Parent terms: is a head development
Aspect: biological process
Evidence codes: IMP mutant phenotype

Genes annotated directly (1):
- lif.L (LIF, interleukin 6 family cytokine L homeolog): acts upstream of or within, IMP PMID:30578761
